Pathway: imipramine pharmacodynamics pathway
Species: Rattus norvegicus
Database: Rat Genome Database Pathway Ontology annotations
Description: The pathway of imipramine-target interaction and of the biochemical or physiological responses to drug. The drug is used in the treatment of major depression and its effect results from inhibition of serotonin and norepinephrine neurotransmitter reuptake. Genetic variations can cause differences in the response of the organism to the drug.
Identifier: PW:0001987
Parent terms: is a imipramine drug pathway
Evidence codes: ISO sequence orthology

Genes annotated directly: ISO from SMPDB (34):
- Kcnd2 (potassium voltage-gated channel subfamily D member 2)
- Fxyd2 (FXYD domain-containing ion transport regulator 2)
- Scn1b (sodium voltage-gated channel beta subunit 1)
- Drd1 (dopamine receptor D1)
- Slc6a4 (solute carrier family 6 member 4)
- Pcsk2 (proprotein convertase subtilisin/kexin type 2)
- Cyp3a2 (cytochrome P450, family 3, subfamily a, polypeptide 2)
- Cacna1a (calcium voltage-gated channel subunit alpha1 A)
- Oprm1 (opioid receptor, mu 1)
- Atp1b3 (ATPase Na+/K+ transporting subunit beta 3)
- Cacnb1 (calcium voltage-gated channel auxiliary subunit beta 1)
- Cyp2d4 (cytochrome P450, family 2, subfamily d, polypeptide 4)
- Cacna2d2 (calcium voltage-gated channel auxiliary subunit alpha2delta 2)
- Atp1a4 (ATPase Na+/K+ transporting subunit alpha 4)
- Atp1b4 (ATPase Na+/K+ transporting family member beta 4)
- Chrna4 (cholinergic receptor nicotinic alpha 4 subunit)
- Htr1a (5-hydroxytryptamine receptor 1A)
- Slc6a3 (solute carrier family 6 member 3)
- Atp1b1 (ATPase Na+/K+ transporting subunit beta 1)
- Pomc (proopiomelanocortin)
- Cyp1a2 (cytochrome P450, family 1, subfamily a, polypeptide 2)
- Cyp2c6 (cytochrome P450, family 2, subfamily C, polypeptide 6)
- Grin3a (glutamate ionotropic receptor NMDA type subunit 3A)
- Grin2a (glutamate ionotropic receptor NMDA type subunit 2A)
- Atp1a3 (ATPase Na+/K+ transporting subunit alpha 3)
- Atp1b2 (ATPase Na+/K+ transporting subunit beta 2)
- Slc6a2 (solute carrier family 6 member 2)
- Scn10a (sodium voltage-gated channel alpha subunit 10)
- Atp1a1 (ATPase Na+/K+ transporting subunit alpha 1)
- Atp1a2 (ATPase Na+/K+ transporting subunit alpha 2)
- Grin1 (glutamate ionotropic receptor NMDA type subunit 1)
- Kcnip2 (potassium voltage-gated channel interacting protein 2)
- Adra1a (adrenoceptor alpha 1A)
- Chrnb2 (cholinergic receptor nicotinic beta 2 subunit)
